Organism: Drosophila melanogaster
Source: FlyEnrichr library GO Biological Process 2018
Set type: genes annotated to a Gene Ontology biological process

Genes (36):
- CG3589 (uncharacterized protein)
- Rheb (Ras homolog enriched in brain)
- ca (claret)
- RagC-D (Ras-related GTP binding C/D)
- Atg16 (Autophagy-related 16)
- CG4025 (uncharacterized protein)
- Atg14 (Autophagy-related 14)
- TP53INP (Tumor protein p53 inducible nuclear protein)
- Atg13 (Autophagy-related 13)
- Aduk (Another Drosophila Unc-51-like kinase)
- Acn (Acinus)
- sigmar (salivary glands marred)
- Iml1 (Increased minichromosome loss 1)
- Gyf (Gigyf)
- Tak1 (TGF-beta activated kinase 1)
- Atg4a (Autophagy-related 4a)
- Pten (Phosphatase and tensin homolog)
- Pax (Paxillin)
- Atg7 (Autophagy-related 7)
- EcR (Ecdysone receptor)
- Atg18a (Autophagy-related 18a)
- Hsp67Bc (Heat shock gene 67Bc)
- Rae1 (Rae1)
- Myc (Myc)
- Wdr24 (WD repeat domain 24)
- RagA-B (Ras-related GTP binding A/B)
- raptor (raptor)
- Atg2 (Autophagy-related 2)
- Atg1 (Autophagy-related 1)
- Dronc (Death regulator Nedd2-like caspase)
- Syx17 (Syntaxin 17)
- Pi3K59F (Phosphatidylinositol 3-kinase 59F)
- Desat1 (Desaturase 1)
- Rab32 (Rab32)
- Atg8a (Autophagy-related 8a)
- foxo (forkhead box, sub-group O)

Gene list: regulation of cellular catabolic process (GO:0031329)
